GOBP_MARGINAL_ZONE_B_CELL_DIFFERENTIATION
Mus musculus, MSigDB 2026.2.Mm, GO biological process

marginal zone B cell differentiation

Exact source: GO:0002315

Members (12):
Ptk2b, Dock11, Dock10, Tnfaip3, Mfng, Bcl3, Cdh17, Lfng, Notch2, Dll1, Taok3, Adam10
